Set: chaperonin-containing T-complex (GO:0005832)
Species: Caenorhabditis elegans
Database: WormEnrichr library GO Cellular Component 2018
Set type: genes annotated to a Gene Ontology cellular component

Genes (9):
cct-4, cct-8, cct-3, cct-7, cct-2, cct-6, hsp-70, cct-1, cct-5
